SNU-423
Homo sapiens, Enrichr library DepMap CRISPR GeneDependency CellLines 2023

Set type: genes whose CRISPR knockout reduces the fitness of a cancer cell line
Resource: https://depmap.org/

Genes (269):
DNAJB12, PRB2, RFC1, COG2, NSUN4, WARS2, TAF3, AQP7, NISCH, LCE1B, ASPM, NCKAP1, MICOS10, ATAD3A, H2AC7, CDH2, SIRT7, MIX23, NPEPPS, UBE2S, FAF2, UBR5, GET4, OST4, INTS14,
LCN10, FKBP1A, ITPKA, ALG8, TIAL1, MRPS7, PFDN4, MEN1, PAK2, RUNX2, HS2ST1, SLC25A18, FOSL1, OR6C6, TRUB2, ZFP36L1, AMY2A, PCSK7, PARD6B, RBM12, CTDNEP1, TCERG1, UFC1, IWS1, ATP5MG,
PABIR1, TSC22D2, ARID2, RPP25L, RGPD4, HAPSTR1, ELMO2, KMT2D, FOXC2, MANF, CCNT1, ADAMTSL5, IDH3A, TLN1, TK1, JUN, GGNBP2, ENO1, MRPL58, TPRKB, XRCC1, SEC23IP, WWTR1, NUP58, PDCL,
OR2T2, CAND1, KATNB1, GET1, MRPL50, BRI3, DDN, UFM1, HK2, OR7G2, SCG5, PTCD1, MRPS15, SCNM1, BARD1, MAPRE1, CFAP410, KDM8, SH3BP5L, HSPA13, VCPIP1, LLPH, CCNC, POLR1G, COXFA4,
GOLGA8R, ALG10B, GOLGA6L6, PKN2, UCN, PARD3, TIPARP, TWF1, KRTAP17-1, ESCO2, HOXA9, GPI, KIF2A, TOR2A, CDC25B, ELOF1, FRS2, RHOA, LRRC37B, PTBP1, UMPS, SLC25A28, GLRX3, TBC1D31, KRTAP10-9,
METTL17, ATP5PO, TRIP13, DNLZ, EFR3A, RICTOR, INHBE, PCNP, PRKCI, C9orf78, PI4KB, ABHD17A, OVGP1, TP53BP2, FGFR1, KMT2A, STAMBP, PLG, METTL1, ARHGEF5, MEAF6, PNKP, CEP131, UBA5, MRPS2,
BRD7, ENSA, FBXL18, NCOA4, VCL, HOXC5, GMNN, ARL4D, RDM1, LMNA, EIF4E2, SEPHS2, MIMS1, VPS52, ITGB5, BRK1, PBRM1, STARD7, ARID1B, UBE2H, OR1D5, CRYGD, EMC4, CCDC137, RIC8A,
MRE11, CEP170, ARHGAP11A, RTRAF, ARHGAP29, BRAT1, ITGAV, CBLL1, RGP1, LTB4R, VPS54, MRPL16, CAD, ATP23, BRCA1, CXCL2, GTSE1, FBLIM1, PDS5A, CLCC1, SHLD2, ALG6, ZNF593, CACNB3, INTS10,
SYNE4, SMIM3, CCDC87, TSEN34, TM2D2, AGPAT2, WDR73, TEN1, ALX3, PALB2, MRPS35, SEPSECS, TAF1D, SETD5, MT1G, UNC50, ADAP2, RAB6A, NAA30, PRRC2A, PTK2, SSBP1, AKR1B15, NFE2L3, SUZ12,
TUFM, POLR3D, COG7, UBE2Z, POU2F1, MINDY2, LEMD2, ATXN7L3, RELA, ARPC2, RAB5C, FERMT2, NASP, UBIAD1, COG6, PMVK, MRPS9, ZNF511, OR4K1, ZNF322, SPTSSA, PRKAR1A, XYLT2, QRSL1, CHD8,
ESYT1, KIF14, LIN54, LSM12, MCPH1, NFKBIE, VEZT, DAZAP1, PTPN1, LENG8, COQ2, OR2T35, FERMT3, PDK2, RAB10, CBFB, RBM10, MZT2A, CTAGE9
